Involutional paraphrenia
Homo sapiens, DisGeNET, curated associations

UMLS: C1571983
Class: Mental or Behavioral Dysfunction

Associated genes (25):
- CACNA1C (calcium voltage-gated channel subunit alpha1 C): score 0.30; CTD; 1 papers
- CAT (catalase): score 0.30; CTD; 1 papers
- CRHR1 (corticotropin releasing hormone receptor 1): score 0.30; CTD; 1 papers
- EDN1 (endothelin 1): score 0.30; CTD; 1 papers
- FKBP5 (FKBP prolyl isomerase 5): score 0.30; CTD; 0 papers
- IFI6 (interferon alpha inducible protein 6): score 0.30; CTD; 1 papers
- GAD1 (glutamate decarboxylase 1): score 0.30; CTD; 1 papers
- GAD2 (glutamate decarboxylase 2): score 0.30; CTD; 1 papers
- GALR1 (galanin receptor 1): score 0.30; CTD; 1 papers
- NR4A1 (nuclear receptor subfamily 4 group A member 1): score 0.30; CTD; 1 papers
- HTR2A (5-hydroxytryptamine receptor 2A): score 0.30; CTD; 0 papers
- IL2 (interleukin 2): score 0.30; CTD; 1 papers
- MPO (myeloperoxidase): score 0.30; CTD; 1 papers
- RELN (reelin): score 0.30; CTD; 1 papers
- SLC6A4 (solute carrier family 6 member 4): score 0.30; CTD; 1 papers
- SOD2 (superoxide dismutase 2): score 0.30; CTD; 1 papers
- TAC1 (tachykinin precursor 1): score 0.30; CTD; 1 papers
- XDH (xanthine dehydrogenase): score 0.30; CTD; 1 papers
- GALR3 (galanin receptor 3): score 0.30; CTD; 1 papers
- GALR2 (galanin receptor 2): score 0.30; CTD; 1 papers
- ISG15 (ISG15 ubiquitin like modifier): score 0.30; CTD; 1 papers
- IFI44L (interferon induced protein 44 like): score 0.30; CTD; 1 papers
- GAL (galanin and GMAP prepropeptide): score 0.30; CTD; 1 papers
- TPH2 (tryptophan hydroxylase 2): score 0.30; CTD; 0 papers
- FREM3 (FRAS1 related extracellular matrix 3): score 0.30; CTD; 1 papers
